Organism: Homo sapiens
Source: Enrichr library Reactome 2022
Set type: genes taking part in a curated pathway
Resource: https://reactome.org/download-data

Genes (116):
- ARHGEF7 (Rho guanine nucleotide exchange factor 7)
- BCL10 (BCL10 immune signaling adaptor)
- BTRC (beta-transducin repeat containing E3 ubiquitin protein ligase)
- CARD11 (caspase recruitment domain family member 11)
- CD101 (CD101 molecule)
- CD247 (CD247 molecule)
- CD3D (CD3 delta subunit of T-cell receptor complex)
- CD3E (CD3 epsilon subunit of T-cell receptor complex)
- CD4 (CD4 molecule)
- CDC34 (cell division cycle 34, ubiquitin conjugating enzyme)
- CHUK (component of inhibitor of nuclear factor kappa B kinase complex)
- CSK (C-terminal Src kinase)
- CUL1 (cullin 1)
- ENAH (ENAH actin regulator)
- EVL (Enah/Vasp-like)
- FBXW11 (F-box and WD repeat domain containing 11)
- FYB1 (FYN binding protein 1)
- GRAP2 (GRB2 related adaptor protein 2)
- HLA-DPA1 (major histocompatibility complex, class II, DP alpha 1)
- HLA-DQA1 (major histocompatibility complex, class II, DQ alpha 1)
- HLA-DQA2 (major histocompatibility complex, class II, DQ alpha 2)
- HLA-DQB2 (major histocompatibility complex, class II, DQ beta 2)
- HLA-DRA (major histocompatibility complex, class II, DR alpha)
- HLA-DRB1 (major histocompatibility complex, class II, DR beta 1)
- HLA-DRB3 (major histocompatibility complex, class II, DR beta 3)
- HLA-DRB4 (major histocompatibility complex, class II, DR beta 4)
- HLA-DRB5 (major histocompatibility complex, class II, DR beta 5)
- IKBKB (inhibitor of nuclear factor kappa B kinase subunit beta)
- IKBKG (inhibitor of nuclear factor kappa B kinase regulatory subunit gamma)
- INPP5D (inositol polyphosphate-5-phosphatase D)
- ITK (IL2 inducible T cell kinase)
- LCK (LCK proto-oncogene, Src family tyrosine kinase)
- LCP2 (lymphocyte cytosolic protein 2)
- MALT1 (MALT1 paracaspase)
- MAP3K7 (mitogen-activated protein kinase kinase kinase 7)
- NCK1 (NCK adaptor protein 1)
- NFKB1 (nuclear factor kappa B subunit 1)
- NFKBIA (NFKB inhibitor alpha)
- PAG1 (phosphoprotein membrane anchor with glycosphingolipid microdomains 1)
- PDPK1 (3-phosphoinositide dependent protein kinase 1)
- PIK3CA (phosphatidylinositol-4,5-bisphosphate 3-kinase catalytic subunit alpha)
- PIK3CB (phosphatidylinositol-4,5-bisphosphate 3-kinase catalytic subunit beta)
- PIK3R1 (phosphoinositide-3-kinase regulatory subunit 1)
- PIK3R2 (phosphoinositide-3-kinase regulatory subunit 2)
- PKN1 (protein kinase N1)
- PKN2 (protein kinase N2)
- PLCG1 (phospholipase C gamma 1)
- PLCG2 (phospholipase C gamma 2)
- PRKCQ (protein kinase C theta)
- PSMA1 (proteasome 20S subunit alpha 1)
- PSMA2 (proteasome 20S subunit alpha 2)
- PSMA3 (proteasome 20S subunit alpha 3)
- PSMA4 (proteasome 20S subunit alpha 4)
- PSMA5 (proteasome 20S subunit alpha 5)
- PSMA6 (proteasome 20S subunit alpha 6)
- PSMA7 (proteasome 20S subunit alpha 7)
- PSMA8 (proteasome 20S subunit alpha 8)
- PSMB1 (proteasome 20S subunit beta 1)
- PSMB10 (proteasome 20S subunit beta 10)
- PSMB11 (proteasome subunit beta 11)
- PSMB2 (proteasome 20S subunit beta 2)
- PSMB3 (proteasome 20S subunit beta 3)
- PSMB4 (proteasome 20S subunit beta 4)
- PSMB5 (proteasome 20S subunit beta 5)
- PSMB6 (proteasome 20S subunit beta 6)
- PSMB7 (proteasome 20S subunit beta 7)
- PSMB8 (proteasome 20S subunit beta 8)
- PSMB9 (proteasome 20S subunit beta 9)
- PSMC1 (proteasome 26S subunit, ATPase 1)
- PSMC2 (proteasome 26S subunit, ATPase 2)
- PSMC3 (proteasome 26S subunit, ATPase 3)
- PSMC4 (proteasome 26S subunit, ATPase 4)
- PSMC5 (proteasome 26S subunit, ATPase 5)
- PSMC6 (proteasome 26S subunit, ATPase 6)
- PSMD10 (proteasome 26S subunit, non-ATPase 10)
- PSMD11 (proteasome 26S subunit, non-ATPase 11)
- PSMD12 (proteasome 26S subunit, non-ATPase 12)
- PSMD13 (proteasome 26S subunit, non-ATPase 13)
- PSMD14 (proteasome 26S subunit, non-ATPase 14)
- PSMD2 (proteasome 26S subunit ubiquitin receptor, non-ATPase 2)
- PSMD3 (proteasome 26S subunit, non-ATPase 3)
- PSMD4 (proteasome 26S subunit ubiquitin receptor, non-ATPase 4)
- PSMD5 (proteasome 26S subunit, non-ATPase 5)
- PSMD6 (proteasome 26S subunit, non-ATPase 6)
- PSMD7 (proteasome 26S subunit, non-ATPase 7)
- PSMD8 (proteasome 26S subunit, non-ATPase 8)
- PSMD9 (proteasome 26S subunit, non-ATPase 9)
- PSME1 (proteasome activator subunit 1)
- PSME2 (proteasome activator subunit 2)
- PSME3 (proteasome activator subunit 3)
- PSME4 (proteasome activator subunit 4)
- PSMF1 (proteasome inhibitor subunit 1)
- PTEN (phosphatase and tensin homolog)
- PTPN22 (protein tyrosine phosphatase non-receptor type 22)
- PTPRC (protein tyrosine phosphatase receptor type C)
- PTPRJ (protein tyrosine phosphatase receptor type J)
- RELA (RELA proto-oncogene, NF-kB subunit)
- RIPK2 (receptor interacting serine/threonine kinase 2)
- RPS27A (ribosomal protein S27a)
- SEM1 (SEM1 26S proteasome subunit)
- SKP1 (S-phase kinase associated protein 1)
- SPNS1 (SPNS lysolipid transporter 1, lysophospholipid)
- TAB2 (TGF-beta activated kinase 1 (MAP3K7) binding protein 2)
- TARP (TCR gamma alternate reading frame protein)
- TRAF6 (TNF receptor associated factor 6)
- TRAT1 (T cell receptor associated transmembrane adaptor 1)
- UBA52 (ubiquitin A-52 residue ribosomal protein fusion product 1)
- UBB (ubiquitin B)
- UBC (ubiquitin C)
- UBE2D1 (ubiquitin conjugating enzyme E2 D1)
- UBE2D2 (ubiquitin conjugating enzyme E2 D2)
- UBE2N (ubiquitin conjugating enzyme E2 N)
- UBE2V1 (ubiquitin conjugating enzyme E2 V1)
- VASP (vasodilator stimulated phosphoprotein)
- WAS (WASP actin nucleation promoting factor)
- ZAP70 (zeta chain of T cell receptor associated protein kinase 70)

Set: TCR Signaling R-HSA-202403
